# myopathy with myalgia, increased serum creatine kinase, and with or without episodic rhabdomyolysis 1

Organism: Rattus norvegicus
Source: Alliance of Genome Resources disease annotations
Evidence codes: IEA electronic annotation

A muscular disease characterized by the onset of muscle cramping and stiffness on exertion in infancy or early childhood, although later (even adult) onset has also been reported that has material basis in homozygous or compound heterozygous mutation in the MLIP gene on chromosome 6p12.

Associated genes (1):
- Mlip (muscular LMNA-interacting protein): implicated via orthology, IEA based on MLIP (Hsa)

Identifier: DOID:0061183
Synonyms: MMCKR1
Parent terms: is a autosomal recessive disease; is a Myopathy with myalgia, increased serum creatine kinase, and with or without episodic rhabdomyolysis
